# orofaciodigital syndrome IV

Organism: Homo sapiens
Source: GenCC gene-disease validity submissions

Genes (1):
- TCTN3 (tectonic family member 3): strong (autosomal recessive, Labcorp Genetics (formerly Invitae)) PMID:22883145; strong (autosomal recessive, Laboratory for Molecular Medicine); supportive (autosomal recessive, Orphanet) PMID:22883145; strong (autosomal recessive, PanelApp Australia) PMID:22883145 PMID:25118024; 1 more

Identifier: MONDO:0009794
